mitotic sister chromatid separation
Candida dubliniensis CD36, Gene Ontology annotations

The process in which sister chromatids are physically detached from each other during mitosis.

Identifier: GO:0051306
Synonyms: mitotic sister chromatid resolution; sister chromatid separation during mitosis
Parent terms: is a chromosome separation; is a mitotic cell cycle process; part of mitotic sister chromatid segregation
Aspect: biological process
Evidence codes: IEA electronic annotation

Genes annotated directly (2):
- CD36_45000 (anaphase promoting complex subunit): acts upstream of or within, IEA
- CDC23 (anaphase promoting complex subunit): acts upstream of or within, IEA
